GO term: DNA replication factor C complex
Species: Schizosaccharomyces pombe
Database: Gene Ontology annotations
Description: A complex that loads the DNA polymerase processivity factor proliferating cell nuclear antigen (PCNA) onto DNA, thereby permitting processive DNA synthesis catalyzed by DNA polymerase. In eukaryotes the complex consists of five polypeptides.
Identifier: GO:0005663
Synonyms: activator 1 complex; RFC complex
Parent terms: is a protein-containing complex; part of replication fork
Child terms with annotated genes: nuclear DNA replication factor C complex (2)
Aspect: cellular component
Evidence codes: IBA biological aspect of ancestor; IEA electronic annotation; NAS non-traceable author statement

Genes annotated directly (5):
- rfc5 (DNA replication factor C complex subunit Rfc5): part of, NAS PMID:15952889; IBA
- rfc3 (DNA replication factor C complex subunit Rfc3): part of, NAS PMID:15952889; IBA
- rfc1 (DNA replication factor C complex subunit Rfc1): part of, NAS PMID:15952889; IEA
- rfc4 (DNA replication factor C complex subunit Rfc4): part of, NAS PMID:15952889; IBA
- rfc2 (DNA replication factor C complex subunit Rfc2): part of, NAS PMID:15952889; IBA

Further genes annotated to more specific terms (1):
- elg1 (DNA replication factor C complex subunit Elg1)
